# NR1H2 (nuclear receptor subfamily 1 group H member 2)

Organism: Homo sapiens
Source: ChIP-Atlas target genes
Method: ChIP-seq peaks within 1 kb of the transcription start site, averaged over public experiments; at most 1,000 genes are listed

Genes ranked by mean peak score (1000):
POLG, IQCH, AAGAB, PARK7, EED, TARDBP, PFDN4, CDON, DNAAF3, PRKCI, CSNK2A1, PHRF1, FUS, PDXDC1, BZW2, ANKMY2, OGA, GNB2, CDIPT, ATG101, SNAP29, PI4KA, POR, IFT52, PSIP1,
RPL19, COMMD6, UCHL3, MYL12A, MOCS3, DPM1, ULK4, TBC1D17, AKT1S1, UQCRC2, PPP5D1P, CALM3, CENPE, PRKDC, MCM4, PIK3R3, SLC35E2B, SELENOW, LIN54, ANKRD13A, DOHH, UFD1, CDC45, LRPPRC, UROS,
BCCIP, RHBDD3, EWSR1, TAF15, ATP8A1, FRAT1, MRPS11, MRPL46, UBA1, TCP11L2, UFSP2, HDAC2, ALDH4A1, NR6A1, PPP1R13L, POLR1G, MYT1, MYO9B, HAUS8, BRAT1, MRPS24, SMC3, CENPN, FAM53C, CDC25C,
UTP18, MBTD1, PRMT1, COPS5, WASF2, NOCT, SPATA17, GPATCH2, CNOT6, SREBF1, PMVK, TIGD5, EEF1D, ZNF335, PTP4A2, UBE2B, CDKL3, UIMC1, BCL6, PTDSS1, MTERF3, AKIRIN1, MTRNR2L2, OXR1, SIRT4,
UQCRH, LRRC41, DNMT1, DBP, CDK16, CFAP221, DGAT2, UQCRQ, GDF9, TPBG, PRCP, DDIAS, ZDHHC5, RNASEK, ATG16L2, TADA3, ARPC4-TTLL3, ARPC4, NOL8, CENPP, SLC35E2A, PTCD3, POLR1A, PIP4K2B, YY1AP1,
DAP3, FBXO33, FOS, MBLAC1, PRR19, PAFAH1B3, FAM227A, CBY1, RPN2, MROH8, PEX39, NDUFB1, CPSF2, CD164, USP15, LSR, STK35, LYRM1, DCUN1D3, NPAS4, SASH1, MTMR14, RPL22, PNN, PAXIP1,
DPP9, PKNOX1, FLCN, ATF7-NPFF, ATF7, RAB28, ZNF219, HDAC1, ARAF, EIF3B, INAVA, SYVN1, PRR3, GNL1, TMEM260, UBE2A, LPCAT3, CDCA7L, CCT5, ATPSCKMT, MAOA, HYAL2, MGRN1, FRAT2, NDST2,
PRDM10, BZW1, SREK1IP1, CWC27, GIPC1, MTRNR2L8, TOX4, RAB2B, FAM110A, SRPK2, SRI, PPM1L, ANKRD17, DISP3, HEXIM1, CUL2, SMARCAL1, CHMP3, AFF1, MVP, LRRC61, ACTR3C, SOD2, MEIS1, PIF1,
RITA1, DDX54, RALY, ANKRD12, PPIB, FMC1-LUC7L2, FAM156A, LSG1, LUC7L2, WRAP53, TP53, PPFIA3, C19orf73, PRDX2, FMC1, ZFAND3, STAT3, PTOV1, RMND5B, GRIPAP1, CELSR3, SS18, ACACA, MAT2A, FANCI,
RNF103-CHMP3, RMND5A, KCNAB2, ABCG1, CFAP77, ASH1L, MIA3, WASL, DOK4, MADD, POLR1B, C21orf91, VWA3A, DIAPH1, MYL12B, ABHD16A, RBBP6, LANCL2, GET3, PTCD2, MRPS27, PRRT1, PPT2, FCHSD2, FKBP3,
NECTIN3, FRMD6, MIA2, ZNF300, DNAJC14, VDR, SIGMAR1, BCL9, RPL35, ARPC5L, MLST8, TTLL7, KLRC2, ABLIM1, STEEP1, ISG20, MTCH1, ATP6V0C, CNOT10, ACSL3, PLEKHG5, BMF, FASN, PRPF40A, ARL6IP6,
LARP4, MBNL1, DUT, FOSL1, TSPAN4, POLR2L, HHIPL1, CCDC85C, RAVER1, MICOS10-NBL1, MICOS10, ZBTB4, POLR2A, SLC45A4, TIMM17B, PQBP1, SLBP, RNFT1, GPR108, TMEM219, CEP63, ANAPC13, DNAJC28, WASF1, CDC40,
TM4SF4, GSTO2, ASAH1, TPX2, PER2, TMCO6, SYS1, NFAT5, SSRP1, ZNF341, FZD1, RNF145, HTR5A, AKT2, SRXN1, ABCA1, SMC1A, RIBC1, ZDHHC2, SETD5, SEPTIN11, XKR7, WDR74, FDXACB1, CFAP68,
TRIB1, RGPD2, RGPD1, PRKAG2, CPEB3, SELENOH, DUS4L-BCAP29, DUS4L, COG5, NUCKS1, MAST4, RACK1, E2F4, IQSEC3, PYGO2, LOC101928120, SRPK1, SUCO, GAPDHS, TRAPPC3, MAP7D1, SSBP2, MORN2, DHX57, TRAK1,
KCTD2, ATP5PD, DOT1L, ZNF513, USPL1, HMGB1, PLXNA3, BAG2, RAB37, KDM4C, HSPE1-MOB4, HSPE1, HSPD1, PPP6R1, FAM43A, REXO4, RTKN2, POLDIP3, CCDC106, RNF121, LOC100133315, KLRC3, CDT1, MLEC, CCNB3,
FSIP1, RBM12, CPNE1, PDIK1L, FAM20B, KAT6A, FBXL14, SELENOP, ARNT, PCYOX1L, MTRNR2L9, VPS45, NFYB, AP3S1, MRPL28, LOC100289561, EXOSC6, XPNPEP3, ST13, HAP1, PXMP2, POLE, RUSC2, DEDD2, EPHA10,
ATL3, ADAM22, WDR36, MOB4, MBNL2, DCPS, STRIP2, GALNT10, GABARAPL1, H4C12, ACP6, TYMSOS, TYMS, CTNNA1, H4C3, RPS6KC1, SNX15, THOC6, HCFC1R1, TAF8, H4C15, H4C14, CFAP418, AOPEP, TTI1,
RPRD1B, ZNF552, TMEM198, CHPF, H4C11, KLRC4-KLRK1, KLRC4, GDF5, CEP250, SPRED2, COX18, AMN1, SS18L1, PSMA7, STX16, DRAM1, RFFL, C10orf90, ZNF765-ZNF761, ZNF765, ROBO1, WDR5, STAT6, PPP3CB, PHKA2,
SSBP1, FUZ, ESRRG, NT5C2, STAT1, C12orf57, CPLX2, VPS37C, ADAP1, HDX, SNAP25, ZC3H10, TSKU, VANGL2, UBE2D3, TACC1, GLRA1, HPCA, HCAR1, ZNF277, DOCK4, TREX1, TIMMDC1, EEF1A1, ATP5MG,
MTRNR2L10, POLR2J3, S100A2, NDUFAF1, UBE2I, SMARCB1, TJP2, SF3A3, STK40, HSP90AA1, TIMM9, KIAA0586, HSPH1, VWA7, GNAS, C11orf65, MTF2, CSTB, NUF2, GALK2, COPS2, CD68, MED23, HNRNPUL1, L1CAM,
COMMD1, CCT4, RBBP5, ENOSF1, SPRY4, TST, MPST, RELA, MRPL44, INTS12, GSTCD, NDUFS3, KBTBD4, MAPK8IP2, FLOT1, ZBTB45, HSPA8, SLCO2B1, KLHL25, ARID2, C17orf75, NR1H3, ACP2, OPA1, EFR3A,
TTI2, ACSL1, NME1-NME2, NME1, GTF3C3, CDK5RAP1, MBNL3, CCDC117, RPS7, VWA5A, RPL37, E2F6, MANEAL, DSTYK, MRPL53, RBBP8NL, VPS29, RAD9B, CEP295, VAMP5, PRAF2, SLC51B, TCP1, PARP2, MRPL18,
DRAP1, DAGLB, C11orf68, SLC60A2, MRPL40, HIRA, SYT8, JARID2, EPHB2, SHH, YAP1, SMARCD3, CCNC, RBM28, GFOD1, REV3L, TRIP4, ERCC5, CFAP74, DPY19L4, COMT, PLS1, IFT56, TBL1X, ZCWPW1,
MEPCE, EIF2AK3, NRL, DCAF11, COMMD2, BTBD8, SLC24A1, INTS14, TMPRSS4, H4C4, HSP90AB1, MRPL24, MC1R, FAM228B, TTC33, DNASE2, DNAJA1, APTX, GSN, DNAJC11, LGALS4, RBAK-RBAKDN, RBAK, ZNF639, HUS1,
NAB1, VCF1, MTNAP1, FAM227B, DTWD1, CYP2R1, CYB5R4, RPS20, H4C8, H4C2, MRPL21, IGHMBP2, NDUFS7, B4GALT5, TRMT2A, RANBP1, PCNA, ROCK2, POC1A, SUGT1, C11orf86, SNAPC5, PI3, CWC25, CEP55,
ADGRF4, AXL, MAT1A, MRPS31, INTS5, SLC35A2, KTN1, BNIP1, COQ8B, SRSF7, H4C5, SF3B6, CDS1, POLD1, TRIM31, REEP6, PCSK4, CPT2, MTIF2, TATDN3, NSL1, CDC14B, SYT12, PARP4, EIF1AD,
BANF1, FAM133B, ARHGAP32, SCAMP3, PCCB, RPL31, SYP, IGFL4, PPIP5K2, GIN1, TBC1D19, EIF2AK2, CHMP2A, TMEM242, TFPT, PRPF31, TTC39C, OGFOD2, SH3D19, ZNF473, VRK3, PRDX1, MRPL45, SCNM1, LYSMD1,
SH2B1, BHLHE41, FAM107B, MPHOSPH10, MCEE, SCRIB, GTF2H2C, GTF3C2, SLC44A1, SCAND1, CHORDC1, ADNP, LRRC31, AKR1C4, HADH, TSLIG3B, PTPRH, PRSS3, POGLUT3, DMAP1, RPL27, HNRNPH3, DHRS3, TUBGCP3, TRIM44,
NR1H2, ATR, ZNF41, UTP3, COPS4, FRA10AC1, WASHC2C, FASTKD1, EIF2D, DHX40, CIITA, TMEM63C, PPP6R3, MTRNR2L6, ZNF225, PRADC1, CCT7, ADPRHL1, CD55, HIGD2B, BBS4, MACROD1, CC2D1B, STX18, LAMP1,
LRCH4, FBXO24, TPRKB, ZCCHC7, SOCS5, PPP5C, BBS1, LMO7, RRP15, AKR1A1, IFTAP, SLC39A3, ACSM3, TUT1, PSMA1, ZNF428, AP3S2, CPE, SLC25A45, LEMD3, TANK, CXCL8, CCDC146, MRPL1, TMEM101,
TRA2B, KRT8, CHEK1, ZMPSTE24, NOLC1, NBPF1, UTP23, NDUFB2, AURKAIP1, ZFP1, HNRNPA0, NUP214, PSMD3, ZNF337, CDV3, GTF2H2C_2, ALG10, CYP3A5, TRMO, TET3, MRPS18C, HELQ, HNMT, TOB1, AAR2,
H2BC4, SHISAL2A, PNPLA6, CYTH2, TATDN1, NEURL2, NDUFB9, CTSA, BAIAP2, ERCC6L2, NR1D1, PBLD, MAP2K3, NFKBIA, TOB2, KPNA7, MYG1, MFF, EIF3F, AFG1L, RPL5, TRIB3, ATP5MC2, RHOH, PICALM,
DAXX, CALCOCO1, VEZF1, MRPS23, PRRG2, NOSIP, ZNF425, ZNF398, LRRC37A3, ZNF572, RPS6, AKAP9, MAB21L4, CLCF1, WDR24, MTBP, MRPL13, ABCA3, TPRA1, SPG11, DYNLT4, BTBD19, EVI5, PEX3, NEU1,
ADAT2, DCP1A, WDR11, BMS1, AQR, TOMM40, TAF2, SCOC, SNRPB, PURA, PWWP3A, SLC12A2, RFC3, ZSCAN22, DDX1, LRIF1, SLC9A8, NMNAT1, LZIC, ZMAT5, UQCR10, PAFAH2, MITD1, SH3BGRL2, CPNE9,
TMC4, SEPTIN6, C11orf24, SRCAP, HEMK2, LOC730183, RAB30, MAN2C1, DIABLO, UBR1, SMG8, NOP16, HIGD2A, CORO7-PAM16, CORO7, BUD13, DDX25, EIF1, ANKRD22, NDC80, METTL4, LENG1, EMP1, ALKBH3, ALG10B,
TNPO3, RANBP3, SPA17, SIAE, PPAT, PAICS, SAPCD1, KLHDC7A, ZNF609, RPS3A, DDX18, H2BC8, H2AC8, ZNF280D, LSM14A, TACO1, SLC22A4, RFC1, OXNAD1, DPH3, C1orf226, NUP54, KLHL20, USP54, WASHC5,
NSMCE2, NXF1, NIBAN2, HAL, TMEM184A, NPAS1, KCNMA1, HIKESHI, ATF3, SPTSSB, PNPLA4, H1-2, SBK3, ADSL, KNL1, ZNF2, ERCC1, CIZ1, C10orf88, SLITRK6, DNAJC24, DCDC1, DERL1, COPS7A, TUBE1,
MYL6, FAM229B, TMED1, TMEM9, SLC41A2, SLC39A4, ANP32E, RNF225, PUSL1, ACAP3, CXCL2, OR9A4, CCDC59, BCAR3, SDHD, RANBP2, PHLDB2, DHRS9, MAP2K6, LRATD2, NAT10, ZSCAN30, SUGCT, MPLKIP, TSACC,
CCT3, RRAS, RPP25, CKMT1A, CHD1L, PTK2, NBDY, NFE2L2, HMGN4, EPN1, UGT2B7, LEKR1, PARL, DRG2, SKA3, MRPL57, TBC1D31, FAM43B, MED7, MRPL16, KDM3A, DCAF10, POLR3B, NADK2, LCN2,
UBR2, H2BC17, H2AC17, RGL2, NOL7, DAPP1, BARHL1, ATP5MC3, NFXL1, HES6, METTL9, INO80C, SAMD12, GTF2H2, SUPT5H, HIF3A, DDX41, UBOX5, FASTKD5, CYRIB, SRC, PAQR5, AGK, WBP4, ELF1
